Organism: Mus musculus
Source: DoRothEA
Confidence scale: A (highest, curated) to E (lowest, predicted from motifs or co-expression)

Confidence C, negative mode of regulation (1):
- Mdm2 (MDM2 proto-oncogene)

Confidence C, positive mode of regulation (39):
- Fhit (fragile histidine triad gene)
- Lmbr1 (limb region 1)
- Ctif (CBP80/20-dependent translation initiation factor)
- Zbtb20 (zinc finger and BTB domain containing 20)
- Dusp5 (dual specificity phosphatase 5)
- Chd9 (chromodomain helicase DNA binding protein 9)
- Bcor (BCL6 interacting corepressor)
- Creb3l2 (cAMP responsive element binding protein 3-like 2)
- Lpp (LIM domain containing preferred translocation partner in lipoma)
- Cyp17a1 (cytochrome P450, family 17, subfamily a, polypeptide 1)
- Fhad1 (forkhead-associated phosphopeptide binding domain 1)
- Add3 (adducin 3)
- Cdkal1 (CDK5 regulatory subunit associated protein 1-like 1)
- Smad7 (SMAD family member 7)
- E2f1 (E2F transcription factor 1)
- Cacna1c (calcium channel, voltage-dependent, L type, alpha 1C subunit)
- Wbp1l (WW domain binding protein 1 like)
- Tbc1d14 (TBC1 domain family, member 14)
- Anxa11 (annexin A11)
- Ampd3 (adenosine monophosphate deaminase 3)
- Tg (thyroglobulin)
- Cuedc1 (CUE domain containing 1)
- Ccdc6 (coiled-coil domain containing 6)
- Zhx3 (zinc fingers and homeoboxes 3)
- Rere (arginine glutamic acid dipeptide (RE) repeats)
- Serpine1 (serine (or cysteine) peptidase inhibitor, clade E, member 1)
- Sik3 (SIK family kinase 3)
- Gas7 (growth arrest specific 7)
- Bhlhe40 (basic helix-loop-helix family, member e40)
- Zmynd8 (zinc finger, MYND-type containing 8)
- Stk40 (serine/threonine kinase 40)
- Lpar1 (lysophosphatidic acid receptor 1)
- Rnf220 (ring finger protein 220)
- Parvb (parvin, beta)
- Smap2 (small ArfGAP 2)
- Alas1 (aminolevulinic acid synthase 1)
- Sh3kbp1 (SH3-domain kinase binding protein 1)
- Star (steroidogenic acute regulatory protein)
- Akap13 (A kinase anchor protein 13)

Transcription factor: Nr4a1 (nuclear receptor subfamily 4, group A, member 1)
